# negative regulation of MAPK cascade (GO:0043409)

Organism: Caenorhabditis elegans
Source: WormEnrichr library GO Biological Process AutoRIF
Set type: genes linked to the term through PubMed papers that mention both

Genes (18):
- amx-2 (monoamine oxidase)
- B0280.11 (Putative tyrosine-protein phosphatase B0280.11)
- cav-1 (Caveolin;Caveolin-1)
- cav-2 (Caveolin-2)
- daf-16 (Forkhead box protein O)
- egl-19 (Voltage-dependent L-type calcium channel subunit alpha)
- egl-5 (Homeobox protein egl-5)
- fasn-1 (Fatty acid synthase)
- gck-3 (Germinal center kinase 3)
- gld-1 (Female germline-specific tumor suppressor gld-1)
- let-60 (Ras protein let-60)
- lin-1 (ETS domain-containing protein)
- lin-12 (lin-12/Notch intracellular domain)
- mpk-1 (Mitogen-activated protein kinase mpk-1)
- nlp-29 (QWGYGGY-amide)
- olrn-1 (G_PROTEIN_RECEP_F1_2 domain-containing protein)
- unc-2 (Voltage-dependent calcium channel type A subunit alpha-1)
- vhp-1 (Tyrosine-protein phosphatase vhp-1;protein-tyrosine-phosphatase)
